abnormal NK cell morphology
Mus musculus, Mouse Genome Informatics, Mammalian Phenotype annotations of single-gene genotypes

any structural anomaly of a lymphocyte that can spontaneously kill a variety of target cells without prior antigenic activation via germline encoded activation receptors, and also regulate immune responses via cytokine release and direct contact with other cells

Identifier: MP:0005068
Synonyms: abnormal natural killer cell; abnormal NK cells; natural killer cell abnormalities; NK cell abnormalities
Parent terms: is a abnormal lymphocyte morphology
Child terms with annotated genes: abnormal NK cell number (168); abnormal NK cell differentiation (15); abnormal uterine NK cell morphology (16); abnormal immature NK cell morphology (15); abnormal mature NK cell morphology (21)

Genes whose perturbation gives this phenotype (9):
- Bcl2l11 (BCL2 like 11): Bcl2l11<tm1.1Ast>/Bcl2l11<tm1.1Ast> PMID:17618288
- Cd247 (CD247 antigen): Cd247<tm1Tks>/Cd247<tm1Tks> PMID:11123272
- Foxo3 (forkhead box O3): Foxo3<tm1Nmt>/Foxo3<tm1Nmt> PMID:17618288
- Ikzf1 (IKAROS family zinc finger 1): Ikzf1<tm1Kge>/Ikzf1<tm1Kge> PMID:7923373
- Inpp5d (inositol polyphosphate-5-phosphatase D): Inpp5d<tm1.1Wgk>/Inpp5d<tm1.1Wgk> PMID:11896280
- Pmaip1 (phorbol-12-myristate-13-acetate-induced protein 1): Pmaip1<tm1Ast>/Pmaip1<tm1Ast> PMID:17618288
- S1pr5 (sphingosine-1-phosphate receptor 5): S1pr5<tm1Club>/S1pr5<tm1Club> PMID:21911833
- Txnip (thioredoxin interacting protein): Txnip<tm1Yu>/Txnip<tm1Yu> PMID:15723808
- Urah (urate (5-hydroxyiso-) hydrolase): Urah<plt2>/Urah<plt2> PMID:30383838

Further genes annotated to more specific terms (169):
2810408A11Rik, Irf1, Cog6, Arhgef1, H2-Q10, Parp1, Trappc9, Arpc1b, Gimap5, Pepd, Prkcd, S1pr1, Secisbp2, Rras2, Stk4, Tyrobp, Adm, Il15ra, m3Hefl, Tusc2, Ifng, Lif, Ube3c, Ccr5, Adap1,
Ifnar2, Xpnpep1, Fbn1, Ca6, Nfil3, Rwdd1, Flt3, Nfkb2, Tspo, Cd79b, Aim2, Tnfrsf1a, Ptprc, Bach2, Dcaf5, Stat5b, Elmo1, Stat1, Syk, Dclre1c, Ebi3, Glb1l2, Id2, Ppic, Prl7d1,
Snrnp40, Calcrl, Trex1, Pik3cg, Nfkb1, Tnfsf12, Fas, Nlrp1a, Trdmt1, Tnfsf15, Was, Nub1, Tmprss6, Cbs, Il2rg, Cxcr2, Itgb2, Klrk1, Lep, Nckap1l, Atp13a5, Atf2, Hdac4, Spns2, Cnot4,
Elf4, Eomes, Il18bp, Rorc, Nipal3, Pycard, Flt3l, Prkce, Npc2, Sik3, Rasgrp1, Rhoh, Spink6, Zbtb1, Lcp2, Fbxw26, Lig4, Galnt18, Sla2, Stim1, Lta, Ltbr, Clpp, Sms, Ferry3,
Tox, Bahd1, Lmbr1l, Parvb, Ebf1, Comt, Itgb7, Zeb1, Dcaf15, Xpa, Il15, m1Nish, Il11ra1, Stat5a, Cx3cr1, Ifngr1, Il18, E2f4, Ifne, Kctd9, Il6, Ncr1, Emsy, Duoxa2, Gmds,
Psmb10, Uhrf1, Il2rb, Nr1d1, Ifnar1, Dock2, Tmem127, Gab3, Nlk, Gfi1, Zscan10, Crx, Cluh, Tbx21, Spink14, P2rx5, Prkab1, Jak3, Samd3, Tnfrsf10b, Apc, Pclaf, Krt1, Ddx52, Asb2,
Gm36723, Setx, Hcst, Ncf2, Dkk3, Pgf, Kmt2e, Tent5a, Tcf3, Cxcr4, Cd38, Card11, Dph6, Rhbdd3, Gm26330, Pgap4, Ets1, Rag1, Prkdc
